# Cowden syndrome

Organism: Xenopus tropicalis
Source: Alliance of Genome Resources disease annotations
Evidence codes: IEA electronic annotation

A hamartoma syndrome characterized by multiple noncancerous, tumor-like growths (hamartomas) and an increased risk of certain forms of cancer, especially breast, thyroid and endometrium.

Associated genes (1):
- pten (phosphatase and tensin homolog): implicated via orthology, IEA based on Pten (Mmu)

Further genes annotated to more specific terms (3):
- akt1 (AKT serine/threonine kinase 1)
- pik3ca (phosphatidylinositol-4,5-bisphosphate 3-kinase catalytic subunit alpha)
- sec23b (Sec23 homolog B, COPII coat complex component)

Identifier: DOID:6457
Synonyms: CD; cerebellum dysplastic gangliocytoma; cerebellum dysplastic gangliocytomas; Cowden's disease; Cowden's syndrome; Cowden disease
Parent terms: is a hamartoma syndrome
Child terms with annotated genes: Cowden syndrome 1 (1); Cowden syndrome 5 (1); Cowden syndrome 6 (1); Cowden syndrome 7 (1)
